Disease: Sandhoff disease
Species: Homo sapiens
Database: Alliance of Genome Resources disease annotations
Description: A GM2 gangliosidosis that is characterized by an accumulation of GM2 gangliosides, particularly in neurons, and that has material basis in mutation in the beta subunit of hexosaminidase (HEXB) on chromosome 5q13.
Identifier: DOID:3323
Synonyms: adult Sandhoff disease; beta-hexosaminidase-beta-subunit deficiencies; beta Hexosaminidase beta Subunit Deficiency; gangliosidosis G(M2), type II; Gangliosidosis, GM2, type II (Sandhoff or variant 0); GM2 Gangliosidosis, Type 2
Parent terms: is a GM2 gangliosidosis
Evidence codes: IAGP association of genotype and phenotype; IEA electronic annotation

Associated genes (1):
- HEXB (hexosaminidase subunit beta): implicated via orthology, IEA based on Hexb (Mmu) | implicated, IAGP PMID:2147027; IAGP
